Organism: Danio rerio
Source: Gene Ontology annotations
Aspect: cellular component
Evidence codes: IBA biological aspect of ancestor; IEA electronic annotation; ISS sequence or structural similarity

Genes annotated directly (4):
- meaf6 (MYST/Esa1-associated factor 6): part of, ISS; IBA
- epc1a (enhancer of polycomb 1a): part of, IEA; IBA
- ep400 (E1A binding protein p400): part of, IEA; IBA
- epc1b (enhancer of polycomb 1b): part of, IEA

Genes annotated directly: part of, IBA (5):
- actl6a (actin like 6A)
- kat5b (lysine acetyltransferase 5b)
- morf4l1 (mortality factor 4 like 1)
- trrap (transformation/transcription domain-associated protein)
- brd8a (bromodomain containing 8a)

GO term: NuA4 histone acetyltransferase complex
A complex having histone acetylase activity on chromatin, as well as ATPase, DNA helicase and structural DNA binding activities. The complex is thought to be involved in double-strand DNA break repair. Subunits of the human complex include HTATIP/TIP60, TRRAP, RUVBL1, BUVBL2, beta-actin and BAF53/ACTL6A. In yeast, the complex has 13 subunits, including the catalytic subunit Esa1 (homologous to human Tip60).
Identifier: GO:0035267
Synonyms: TIP60 histone acetylase complex; TIP60 histone acetyltransferase complex
Parent terms: is a H4/H2A histone acetyltransferase complex
